Organism: Canis lupus familiaris
Source: Gene Ontology annotations
Aspect: biological process
Evidence codes: IEA electronic annotation

Genes annotated directly: involved in, IEA (5):
DLG1 KIF21A TLN1 PPFIA1 EZR

GO term: cortical microtubule organization
A process that is carried out at the cellular level which results in the assembly, arrangement of constituent parts, or disassembly of structures formed of microtubules and associated proteins in the cell cortex, i.e. just beneath the plasma membrane of a cell.
Identifier: GO:0043622
Synonyms: cortical microtubule cytoskeleton organization; cortical microtubule organisation
Parent terms: is a cortical cytoskeleton organization; is a cytoplasmic microtubule organization
